PFKFB2
Homo sapiens, miEAA, miRTarBase mature

microRNAs (31):
hsa-miR-122-5p hsa-miR-106b-5p hsa-miR-125a-3p hsa-miR-20b-5p hsa-miR-585-5p hsa-miR-4481 hsa-miR-4745-5p hsa-miR-17-5p hsa-miR-4271 hsa-miR-1296-3p hsa-miR-526b-3p hsa-miR-21-5p hsa-miR-548az-5p hsa-miR-491-5p hsa-miR-548t-5p hsa-miR-20a-5p hsa-miR-552-3p hsa-miR-1185-2-3p hsa-miR-106a-5p hsa-miR-181a-5p hsa-miR-376a-3p hsa-miR-382-5p hsa-miR-6780b-5p hsa-miR-1185-1-3p hsa-miR-93-5p
hsa-miR-4725-3p hsa-miR-519d-3p hsa-miR-548n hsa-miR-4693-3p hsa-miR-377-3p hsa-miR-2110
